# translation

Organism: Escherichia coli K-12
Source: Gene Ontology annotations
Aspect: biological process
Evidence codes: EXP inferred from experiment; IBA biological aspect of ancestor; IDA direct assay; IEA electronic annotation; IGI genetic interaction; IMP mutant phenotype

The cellular metabolic process in which a protein is formed, using the sequence of a mature mRNA or circRNA molecule to specify the sequence of amino acids in a polypeptide chain. Translation is mediated by the ribosome, and begins with the formation of a ternary complex between aminoacylated initiator methionine tRNA, GTP, and initiation factor 2, which subsequently associates with the small subunit of the ribosome and an mRNA or circRNA. Translation ends with the release of a polypeptide chain from the ribosome.

Genes annotated directly (18):
- argS (arginine--tRNA ligase): involved in, IBA
- bipA (50S ribosomal subunit assembly factor BipA): acts upstream of or within, IGI with EcoCyc:EG11118 PMID:18820021
- rimP (ribosome maturation factor RimP): acts upstream of or within, IMP PMID:19150615 | involved in, IBA
- rplJ (50S ribosomal subunit protein L10): involved in, IDA PMID:10747797; IEA; IBA
- rplK (50S ribosomal subunit protein L11): acts upstream of or within, IMP PMID:22407015 | involved in, IEA; IBA
- rplL (50S ribosomal subunit protein L12): involved in, IMP PMID:10747797; IEA; IBA
- rplV (50S ribosomal subunit protein L22): acts upstream of or within, IMP PMID:7729693 | involved in, IEA; IBA
- rplY (50S ribosomal subunit protein L25): acts upstream of or within, IMP PMID:17198710 | involved in, IEA; IBA
- rpmE (50S ribosomal subunit protein L31): acts upstream of or within, IMP PMID:28238762 | involved in, IMP PMID:32559334; IEA; IBA
- rpmJ (50S ribosomal subunit protein L36): involved in, IMP PMID:32559334; IEA; IBA
- rpsA (30S ribosomal subunit protein S1): acts upstream of or within, IMP PMID:9677288 | involved in, IEA; IBA
- rpsL (30S ribosomal subunit protein S12): involved in, IMP PMID:321423; IEA; IBA
- rpsO (30S ribosomal subunit protein S15): acts upstream of or within, IMP PMID:2646293 | involved in, IEA; IBA
- ybcJ (putative RNA-binding protein YbcJ): acts upstream of or within, IMP PMID:19402753; EXP PMID:27732863
- ybeY (endoribonuclease YbeY): acts upstream of or within, IMP PMID:19181801
- yhgF (RNA-binding protein YhgF): involved in, IBA
- ykgM (50S ribosomal subunit protein L31B): involved in, IDA PMID:32559334; IDA PMID:32669635; IEA; IBA
- ykgO (50S ribosomal subunit protein L36B): involved in, IDA PMID:32559334; IEA

Genes annotated directly: involved in, IEA (37):
rplA rpsF rplP rplB rpsU rpmG rplD rpsP def rpsQ rplC rpsD rplO rpsI rpmC frr rpsJ rpsR rplT rpmH rpmB glnS rpsM rplF rplR
radD rpsS rpmF sra rpsH rpsT rplW rpsC rpsB rplM rplS rplN

Genes annotated directly: involved in, IEA; IBA (12):
rplE, rplI, rplQ, rplU, rplX, rpmA, rpmD, rpmI, rpsE, rpsG, rpsK, rpsN

Further genes annotated to more specific terms (55):
- ileS (isoleucine--tRNA ligase)
- hisS (histidine--tRNA ligase)
- selB (selenocysteyl-tRNA-specific translation elongation factor)
- fmt (10-formyltetrahydrofolate:L-methionyl-tRNA(fMet) N-formyltransferase)
- proS (proline--tRNA ligase)
- IF2-beta'
- valS (valine--tRNA ligase)
- fusA (elongation factor G)
- tsaD (N(6)-L-threonylcarbamoyladenine synthase, TsaD subunit)
- pth (peptidyl-tRNA hydrolase)
- infC (translation initiation factor IF-3)
- prfC (peptide chain release factor RF3)
- epmA (EF-P-lysine lysyltransferase)
- metG (methionine--tRNA ligase)
- prmC (protein-(glutamine-N(5)) methyltransferase)
- gluQ (glutamyl-Q tRNA(Asp) synthetase)
- yafQ (ribosome-dependent mRNA interferase toxin YafQ)
- tufA (translation elongation factor Tu 1)
- selA (selenocysteine synthase)
- prfA (peptide chain release factor RF1)
- arfA (alternative ribosome-rescue factor A)
- ybiT (putative ATP-binding protein YbiT)
- glyS (glycine--tRNA ligase)
- tsf (protein chain elongation factor EF-Ts)
- gltX (glutamate--tRNA ligase)
- pheS (phenylalanine--tRNA ligase)
- asnS (asparagine--tRNA ligase)
- aspS (aspartate--tRNA ligase)
- tufB (translation elongation factor Tu 2)
- thrS (threonine--tRNA ligase)
- lepA (30S ribosomal subunit biogenesis factor LepA)
- EfpL
- leuS (leucine--tRNA ligase)
- lysS (lysine--tRNA ligase)
- cysS (cysteine--tRNA ligase)
- tsaB (N(6)-L-threonylcarbamoyladenine synthase, TsaB subunit)
- serS (serine--tRNA ligase)
- lysU (lysyl-tRNA synthetase)
- arfB (peptidyl-tRNA hydrolase, ribosome rescue factor)
- IF-2
- EF-P
- RF2
- glyQ (glycine--tRNA ligase subunit alpha)
- tyrS (tyrosine--tRNA ligase)
- alaS (alanine--tRNA ligase/DNA-binding transcriptional repressor)
- tsaE (N(6)-L-threonylcarbamoyladenine synthase, TsaE subunit)
- infA (translation initiation factor IF-1)
- yheS (putative ATP-binding protein YheS)
- pheT (phenylalanine--tRNA ligase subunit beta)
- yciH (putative translation factor)
- smrB (ribosome rescue factor SmrB)
- trpS (tryptophan--tRNA ligase)
- smpB (SsrA-binding protein)
- hflX (ribosome rescue factor HflX)
- ettA (energy-dependent translational throttle protein EttA)

Identifier: GO:0006412
Synonyms: protein translation
Parent terms: is a macromolecule biosynthetic process; is a protein metabolic process; part of protein biosynthetic process
Child terms with annotated genes: cytoplasmic translation (65); translational initiation (7); translational elongation (15); translational termination (11); tRNA aminoacylation for protein translation (25); maintenance of translational fidelity (7)
